# diadenosine pentaphosphate catabolic process

Organism: Candida albicans SC5314
Source: Gene Ontology annotations
Aspect: biological process
Evidence codes: IBA biological aspect of ancestor; IEA electronic annotation

The chemical reactions and pathways resulting in the breakdown of diadenosine pentaphosphate.

Genes annotated directly (1):
- CAALFM_C502220CA (polyphosphatase): acts upstream of or within, IEA | involved in, IBA

Identifier: GO:1901907
Synonyms: diadenosine pentaphosphate catabolism; diadenosyl pentaphosphate breakdown; diadenosyl pentaphosphate catabolic process; diadenosyl pentaphosphate catabolism; diadenosyl pentaphosphate degradation
Parent terms: is a diadenosine polyphosphate catabolic process
